Relations of Homo sapiens CST6 in curated interaction databases, through Pathway Commons

CST6 interacts with ALDH3A1 (BioGRID) [PMID 33961781]; ANXA11 (IntAct/BioGRID) [PMID 28514442]; ATE1 (BioGRID) [PMID 33961781]; ATP2A1 (BioGRID) [PMID 33961781]; ATP6AP2 (BioGRID) [PMID 33961781]; B3GALNT1 (IntAct/BioGRID) [PMID 26186194, 28514442]; BCAR3 (IntAct/BioGRID) [PMID 25640309]; C9 (IntAct/BioGRID) [PMID 28514442]; CA8 (IntAct/BioGRID) [PMID 26186194, 28514442]; CCDC103 (IntAct/BioGRID) [PMID 28514442, 33961781]; CFAP418 (IntAct/BioGRID) [PMID 27173435]; CFAP97D1 (IntAct/BioGRID) [PMID 26186194, 28514442]; CLEC10A (IntAct/BioGRID) [PMID 28514442]; CLEC5A (IntAct/BioGRID) [PMID 26186194, 28514442]; CSGALNACT1 (BioGRID) [PMID 33961781]; CTSC (BioGRID) [PMID 33961781]; CTSL (BioGRID) [PMID 33961781]; CTSV (BioGRID) [PMID 33961781]; CUL1 (IntAct/BioGRID) [PMID 28514442]; DDX24 (BioGRID) [PMID 35864588]; DEFB106A (BioGRID) [PMID 33961781]; DEFB106B (BioGRID) [PMID 33961781]; E2F6 (BioGRID) [PMID 33961781]; EHF (IntAct/BioGRID) [PMID 26186194, 28514442]; ESR2 (BioGRID) [PMID 29509190].
CST6 interacts with FCF1 (IntAct/BioGRID) [PMID 28514442]; FOS (BioGRID) [PMID 33961781]; FSTL1 (BioGRID) [PMID 33961781]; FTH1 (IntAct/BioGRID) [PMID 28514442]; GABPA (BioGRID) [PMID 33961781]; GALNT9 (BioGRID) [PMID 33961781]; GNB2 (BioGRID) [PMID 33961781]; GPX4 (BioGRID) [PMID 33961781]; GRN (BioGRID) [PMID 33961781]; GSK3B (IntAct/BioGRID) [PMID 21900206]; IFNA4 (BioGRID) [PMID 33961781]; IQUB (BioGRID) [PMID 33961781]; ITGA1 (BioGRID) [PMID 33961781]; ITPA (BioGRID) [PMID 33961781]; KLHL11 (BioGRID) [PMID 33961781]; LGMN (BioGRID) [PMID 33961781]; LOXL2 (BioGRID) [PMID 31409639]; MMRN1 (IntAct/BioGRID) [PMID 26186194, 28514442]; MPG (BioGRID) [PMID 23537643]; NINL (BioGRID) [PMID 26485645]; NONO (IntAct/BioGRID) [PMID 28514442]; NOTCH2 (IntAct/BioGRID) [PMID 25640309]; NPPA (IntAct/BioGRID) [PMID 28514442]; NRSN1 (BioGRID) [PMID 33961781]; NUSAP1 (IntAct/BioGRID) [PMID 26186194, 28514442].
CST6 interacts with PALB2 (IntAct/BioGRID) [PMID 25640309]; PDE4DIP (IntAct/BioGRID) [PMID 28514442]; PDIA5 (BioGRID) [PMID 33961781]; PHAF1 (IntAct/BioGRID) [PMID 26186194, 28514442]; PHF8 (BioGRID) [PMID 33961781]; PINK1 (BioGRID) [PMID 33961781]; PLCZ1 (IntAct/BioGRID) [PMID 26186194, 28514442]; PLEKHB2 (IntAct/BioGRID) [PMID 26186194, 28514442]; PPP1R10 (BioGRID) [PMID 33961781]; PRSS16 (BioGRID) [PMID 33961781]; PTDSS1 (BioGRID) [PMID 33961781]; RAD51 (IntAct/BioGRID) [PMID 25640309]; RANBP9 (BioGRID) [PMID 34383978]; RECQL4 (BioGRID) [PMID 29229926]; RPN2 (BioGRID) [PMID 36168628]; SEZ6L2 (BioGRID) [PMID 33961781]; SF3A1 (IntAct/BioGRID) [PMID 28514442]; SH2D3A (BioGRID) [PMID 33961781]; SINHCAF (IntAct/BioGRID) [PMID 28514442, 33961781]; SLC1A1 (IntAct/BioGRID) [PMID 28514442]; SMPDL3B (BioGRID) [PMID 33961781]; ST8SIA1 (BioGRID) [PMID 33961781]; TBC1D22B (IntAct/BioGRID) [PMID 28514442]; TEFM (BioGRID) [PMID 33961781]; TGFB1 (IntAct/BioGRID) [PMID 25640309].
CST6 interacts with THAP4 (BioGRID) [PMID 33961781]; THRA (IntAct/BioGRID) [PMID 28514442]; TOX4 (IntAct/BioGRID) [PMID 28514442]; TP53 (BioGRID) [PMID 32807901]; TRIM41 (BioGRID) [PMID 33961781]; UPK1A (BioGRID) [PMID 33961781]; VAV1 (IntAct/BioGRID) [PMID 28514442]; VNN2 (IntAct/BioGRID) [PMID 28514442]; XPNPEP3 (BioGRID) [PMID 33961781]; YAF2 (BioGRID) [PMID 33961781]; YIF1A (IntAct/BioGRID) [PMID 32296183]; ZDHHC23 (IntAct/BioGRID) [PMID 28514442]; ZNF550 (BioGRID) [PMID 33961781]; ZSCAN12 (IntAct/BioGRID) [PMID 28514442, 33961781].